Organism: Homo sapiens
Source: TransmiR v3, ChIP-seq

Level 1: binding at a predicted promoter (5):
- hsa-mir-4485
- hsa-mir-7-3
- hsa-mir-12136
- hsa-mir-7161
- hsa-mir-4793

Transcription factor: TIGD3 (tigger transposable element derived 3)
